Kinase: BUB1 (BUB1 mitotic checkpoint serine/threonine kinase)
Species: Homo sapiens
Database: KEA3, mentha library
Content: binding partners from mentha

Interacting proteins (94):
- AKT1 (AKT serine/threonine kinase 1)
- ALDOB (aldolase, fructose-bisphosphate B)
- ANP32B (acidic nuclear phosphoprotein 32 family member B)
- AOPEP (aminopeptidase O (putative))
- AP1B1 (adaptor related protein complex 1 subunit beta 1)
- AP3B1 (adaptor related protein complex 3 subunit beta 1)
- AP4B1 (adaptor related protein complex 4 subunit beta 1)
- APC (APC regulator of Wnt signaling pathway)
- ARIH2 (ariadne RBR E3 ubiquitin protein ligase 2)
- BAAT (bile acid-CoA:amino acid N-acyltransferase)
- BPTF (bromodomain PHD finger transcription factor)
- BRINP3 (BMP/retinoic acid inducible neural specific 3)
- BUB1 (BUB1 mitotic checkpoint serine/threonine kinase)
- BUB1B (BUB1 mitotic checkpoint serine/threonine kinase B)
- BUB3 (BUB3 mitotic checkpoint protein)
- CCDC180 (coiled-coil domain containing 180)
- CDC14B (cell division cycle 14B)
- CDC16 (cell division cycle 16)
- CDC20 (cell division cycle 20)
- CDC5L (cell division cycle 5 like)
- CDK1 (cyclin dependent kinase 1)
- CDK2 (cyclin dependent kinase 2)
- CDK8 (cyclin dependent kinase 8)
- CDKN2AIP (CDKN2A interacting protein)
- CENPE (centromere protein E)
- CORO2A (coronin 2A)
- CRK (CRK proto-oncogene, adaptor protein)
- CTSV (cathepsin V)
- CYLC2 (cylicin 2)
- DNA2 (DNA replication helicase/nuclease 2)
- DSN1 (DSN1 component of MIS12 kinetochore complex)
- DVL1 (dishevelled segment polarity protein 1)
- EIF4EBP1 (eukaryotic translation initiation factor 4E binding protein 1)
- FANCC (FA complementation group C)
- FBP1 (fructose-bisphosphatase 1)
- FBP2 (fructose-bisphosphatase 2)
- FRAT2 (FRAT regulator of Wnt signaling pathway 2)
- GALNT12 (polypeptide N-acetylgalactosaminyltransferase 12)
- HDAC1 (histone deacetylase 1)
- HEMGN (hemogen)
- HNRNPCL1 (heterogeneous nuclear ribonucleoprotein C like 1)
- HPS5 (HPS5 biogenesis of lysosomal organelles complex 2 subunit 2)
- HRAS (HRas proto-oncogene, GTPase)
- HSD17B3 (hydroxysteroid 17-beta dehydrogenase 3)
- HSF1 (heat shock transcription factor 1)
- IGFBP3 (insulin like growth factor binding protein 3)
- KIF26B (kinesin family member 26B)
- KNL1 (kinetochore scaffold 1)
- LEF1 (lymphoid enhancer binding factor 1)
- MAD2L1 (mitotic arrest deficient 2 like 1)
- MAP2K1 (mitogen-activated protein kinase kinase 1)
- MAPKAPK3 (MAPK activated protein kinase 3)
- MIS12 (MIS12 kinetochore complex component)
- MLF1 (myeloid leukemia factor 1)
- MSANTD3 (Myb/SANT DNA binding domain containing 3)
- MYC (MYC proto-oncogene, bHLH transcription factor)
- NANS (N-acetylneuraminate synthase)
- NCAPH2 (non-SMC condensin II complex subunit H2)
- NDC80 (NDC80 kinetochore complex component)
- NDEL1 (nudE neurodevelopment protein 1 like 1)
- NSL1 (NSL1 component of MIS12 kinetochore complex)
- NUF2 (NUF2 component of NDC80 kinetochore complex)
- NXF1 (nuclear RNA export factor 1)
- PLEC (plectin)
- PLK1 (polo like kinase 1)
- PMF1 (polyamine modulated factor 1)
- PPP2CB (protein phosphatase 2 catalytic subunit beta)
- PPP3R2 (protein phosphatase 3 regulatory subunit B, beta)
- RABL6 (RAB, member RAS oncogene family like 6)
- RAE1 (ribonucleic acid export 1)
- RASA1 (RAS p21 protein activator 1)
- RDH12 (retinol dehydrogenase 12)
- SEC61B (SEC61 translocon subunit beta)
- SEH1L (SEH1 like nucleoporin)
- SFRP2 (secreted frizzled related protein 2)
- SFRP4 (secreted frizzled related protein 4)
- SHC1 (SHC adaptor protein 1)
- SMAD1 (SMAD family member 1)
- SNW1 (SNW domain containing 1)
- SPC24 (SPC24 component of NDC80 kinetochore complex)
- SPC25 (SPC25 component of NDC80 kinetochore complex)
- STX17 (syntaxin 17)
- SVIL (supervillin)
- TBC1D2 (TBC1 domain family member 2)
- TDRD7 (tudor domain containing 7)
- TGFB1 (transforming growth factor beta 1)
- TMEFF1 (transmembrane protein with EGF like and two follistatin like domains 1)
- TMOD1 (tropomodulin 1)
- TSTD2 (thiosulfate sulfurtransferase like domain containing 2)
- UBR5 (ubiquitin protein ligase E3 component n-recognin 5)
- XPA (XPA, DNA damage recognition and repair factor)
- ZNF189 (zinc finger protein 189)
- ZNF510 (zinc finger protein 510)
- ZWINT (ZW10 interacting kinetochore protein)
